Organism: Rattus norvegicus
Source: Rat Genome Database disease ontology annotations
Evidence codes: ISO sequence orthology

Genes annotated directly (4):
- Gpx1 (glutathione peroxidase 1): ISO PMID:8843970
- Il1rn (interleukin 1 receptor antagonist): treatment, ISO PMID:9613675
- Map2k1 (mitogen activated protein kinase kinase 1): ISO from CTD PMID:24241536
- Tnfsf8 (TNF superfamily member 8): ISO from CTD PMID:9058727

Disease: hairy cell leukemia
A chronic lymphocytic leukemia that is characterized by over production of B cells (lymphocytes) by the bone marrow where the B cells appear hairy under a microscope.
Identifier: DOID:285
Synonyms: hairy cell leukemias; Leukemic Reticuloendothelioses; leukemic reticuloendotheliosis
Parent terms: is a chronic lymphocytic leukemia
